# voltage-gated sodium channel activity involved in cardiac muscle cell action potential

Organism: Sus scrofa
Source: Gene Ontology annotations
Aspect: molecular function
Evidence codes: IBA biological aspect of ancestor; IEA electronic annotation

Enables the transmembrane transfer of a sodium ion by a voltage-gated channel through the plasma membrane of a cardiac muscle cell contributing to the depolarization phase of an action potential. A voltage-gated channel is a channel whose open state is dependent on the voltage across the membrane in which it is embedded.

Genes annotated directly (4):
- SCN10A (sodium voltage-gated channel alpha subunit 10): enables, IBA
- SCN2B (sodium voltage-gated channel beta subunit 2): enables, IEA
- SCN3B (sodium voltage-gated channel beta subunit 3): enables, IEA
- SCN5A (sodium voltage-gated channel alpha subunit 5): enables, IBA; IEA

Identifier: GO:0086006
Parent terms: is a voltage-gated sodium channel activity
